GO term: cerebroside-sulfatase activity
Species: Xenopus laevis
Database: Gene Ontology annotations
Description: Catalysis of the reaction: a cerebroside 3-sulfate + H2O = a cerebroside + sulfate.
Identifier: GO:0004098
Synonyms: cerebroside-sulphatase activity
Parent terms: is a sulfuric ester hydrolase activity
Aspect: molecular function
Evidence codes: IEA electronic annotation

Genes annotated directly (2):
- arsa.2.L (arylsulfatase A, gene 2 L homeolog): enables, IEA
- arsa.S (arylsulfatase A, gene 1 S homeolog): enables, IEA
